Disease: Meier-Gorlin syndrome 3
Species: Xenopus laevis
Database: Alliance of Genome Resources disease annotations
Description: A Meier-Gorlin syndrome that has material basis in homozygous or compound heterozygous mutation in the ORC6 gene on chromosome 16q11.
Identifier: DOID:0080514
Synonyms: MGORS3; ORC6-RELATED CONDITION
Parent terms: is a autosomal recessive disease; is a Meier-Gorlin syndrome
Evidence codes: IEA electronic annotation

Associated genes (1):
- orc6.L (origin recognition complex subunit 6 L homeolog): implicated via orthology, IEA based on ORC6 (Hsa)
